Gene set: PMC7198491-41598 2020 64311 MOESM5 ESM.xlsx-M5 - P0 V P4 Down-target Id
Species: Homo sapiens
Database: Enrichr library Rummagene signatures
Study: PMC7198491
Set type: gene sets mined from supplementary tables of open-access papers
Resource: https://rummagene.com/

Labelled down (1110):
SPON1, EEPD1, MT2A, RASA4, PPM1E, CDKN1B, SERPINF1, SVIP, RARA, LDLRAD3, GLT8D2, CBX5, PRC1, FADS2, KAT8, N4BP2L1, PLEKHG5, NHLRC3, TSPAN4, MSH2, COL4A6, AHCYL1, GTSE1, PROCR, LAPTM4B,
PRKCD, ZNF423, C2, PAGR1, FGF13, FAM221A, CENPV, SYNE2, PSTPIP2, RGS7BP, MACROD1, PMP22, ADCK2, COMMD2, TIAM2, CDKN3, WNK2, NELFCD, TMPRSS3, RPL39L, SERINC2, SETMAR, SVBP, PNISR, EPB41L1,
ETS2, CHCHD4, PCDHGB7, EGLN3, MAD2L1, CHKA, COPG2, SUSD2, MARCHF3, DHRS13, RSBN1L, BLMH, KIAA1671, LYRM4, GJA1, PTK7, DNAJC17, RPS4X, PTTG1, ADM, CLK4, SERPINA3, RDH10, CCDC14, RDH13,
PCSK6, LMX1B, JMJD7, TSPAN15, RPS3, PCCA, SAMD1, GTF2IRD2B, SLC29A1, VAV2, TFDP1, HIRIP3, GZF1, PHYH, SCARA3, CMC4, CFI, LRRCC1, F13A1, CASD1, MEX3D, SEC11A, PRR11, HIPK1, IQSEC3,
TNFRSF25, GCA, ERRFI1, MACROH2A2, HYI, SLC22A17, NREP, OLFML3, CHST15, TUB, FADS1, RORA, SEPTIN8, AFG3L2, EPHB1, N4BP2L2, TMTC2, PCCB, ST8SIA5, GLIS2, GMPR, MYO1D, SLC24A1, NDRG2, ARL6IP1,
CLEC11A, LMNB1, COLEC12, ODF2, GTF3C4, EEF1A1, NPM3, NID1, COLGALT2, RAB11FIP1, SLC25A5, TMEM161B, FAM156A, FAM76B, PPP1R13B, UQCRC2, EIF3K, ATP1A1, CDH2, ARF5, TOP2A, PPARA, CYP27A1, PDPR, MAL,
HOMER1, GCSH, NAV1, COA5, CIRBP, MIS12, AJAP1, NTAQ1, SERPINI1, RACGAP1, DDX17, HNRNPA1, CLEC2D, EMX2, ZNF770, KCNK1, TMTC4, ACAT2, PPP1R7, PDGFRB, ATPAF1, ZNF780B, TTYH3, ZNF493, TFAP2B,
ETV6, PER3, SPATA6, GDPD5, LYNX1-SLURP2, TRIB2, MELK, BCL2L11, ARL5A, FH, KIF22, DDX31, FRY, CPT2, ABHD14A, VPS36, SDHD, SLC26A4, JDP2, ARNT2, PTPN18, CPVL, KIAA1549, CADM4, POU3F3,
FGF10, NUDCD2, RPL4, SLC20A2, ZBTB7C, TIPARP, ACADS, PDZD2, H3-3A, CKS2, SHCBP1, ANKH, SOCS3, MIDEAS, FAHD2B, NUSAP1, MYMK, NCAPD3, TNNT2, PPARGC1B, COX6B1, TJP2, FOXRED1, KIF26B, FNDC5,
MYO15B, NR2C1, TMEM135, FAM110C, SALL2, HDAC6, DHTKD1, ARVCF, ARHGAP11A, PTGDS, APEH, IL13RA1, IFT81, IFT27, ZNF618, MYO19, MBD3, CDK2, ASRGL1, ENSA, CLN6, NIPSNAP2, PCIF1, BCL7A, CYTL1,
NCAM1, FZD2, LSP1, BCOR, TFAM, CCNB1, SLC25A27, MATCAP2, TPRN, UQCRH, PODNL1, ACBD7, ANK2, COL8A2, COX7C, EBAG9, ANK1, NEMP1, DNMT1, CYP1A1, LUM, LLGL2, TARBP1, XPO1, SH3BP4,
MPHOSPH9, MFAP2, INAFM2, ZBTB5, ZFYVE19, EGFL6, HDAC4, PARP1, ZNF710, CEP70, KCTD10, SMC3, FAM156B, PEX1, LRRN1, FAAP100, ALDH6A1, ARHGEF6, PSRC1, PDE7A, RUBCNL, ECRG4, MIMS2, MYH10, ITIH3,
PRADC1, NDUFA1, TMEM130, METAP2, ITGB4, STARD4, TMPO, RAB20, UQCRHL, DEK, FGF11, RAPGEF3, PCMTD2, ITPKB, CDKN2C, ZWINT, FAM181B, SLC25A13, POLA2, NUP188, NUDT3, COL4A4, SPOCK2, LOXL3, MKI67,
DDI2, NDC1, CXADR, ERMP1, PLXND1, TBC1D5, RPL21, HNRNPA1L2, DNAJC4, GSTM4, TGFB2, RASGRF2, MAP3K6, ANAPC16, SPAG5, FAM20C, LHFPL6, RGS5, SKP2, RAB38, RPS16, KLF3, CDC20, PFAS, SLC4A4,
TRAPPC6A, SORD, PDGFA, KAZN, POLI, GHR, PLD1, HAAO, MAP4K3, DNAJC6, COX7A2P2, CDH23, ZNF22, TCF4, FOXO3, PDHB, FBLN1, IFNAR2, SYT13, MIF4GD, GLDC, FOXRED2, C4A, RAB17, NCAPG2,
ALDOC, TMEM45B, GADD45B, MCM7, ACY1, CKAP2, FUZ, PIP5K1B, CGNL1, SAA1, ACADM, PRKG1, PXMP2, CDC6, NCAPD2, WDR82, NIN, APH1A, SLC19A1, OLFML1, PCDH18, KAT6B, THEM6, PHYHD1, PDZRN3,
HSP90B1, LRATD2, TGIF2, ALKBH7, SLC40A1, ATAD1, NPNT, IFITM3, ANP32E, KCNK5, DMAC1, RERG, CYCS, POGLUT2, ARRB1, CCDC24, ACSL1, GLE1, COQ10A, LRIG1, ANKRD10, PCOLCE, CD302, ATP11B, PTPN2,
TMEM97, NECAB1, PCF11, SMAD1, ALDH1A2, SIRAL2, RBMX, CLDN11, COX7A2, GLIS3, DTYMK, TPX2, SFRP1, FASTKD1, SMC1A, TLCD2, LSM5, RAD1, COMTD1, TBC1D12, DHRS11, RIC3, AMT, LRIG3, P4HA2,
UQCRC1, ARHGEF26, ENTREP1, GGT7, NUP107, DLAT, TSLIG3B, CA2, PTPRU, UACA, TRAM1, MDC1, RGS3, WWC1, MYO5C, GFAP, NIFK, BBS1, TMEM268, INSIG1, DENND5B, SPINT1, NDRG4, SLC37A4, DENND2A,
NATD1, DCN, RASSF2, PRR15, TPT1P8, FBL, PNMA3, CSAD, NT5DC2, ATP5ME, FOXM1, CTDSPL, VHL, TAB1, MRPS9, FAXDC2, GBGT1, COL6A2, PEX6, COL4A3, PTTG3P, TTC7A, RIPOR2, CSRP2, MYO18A,
SEMA4C, CPNE2, VPS54, EBP, GLRX5, TM7SF2, TMEM100, GPSM1, HEG1, HMGB1, ULK3, SNRPE, RASSF3, PLK1, FUOM, USP1, CCDC126, PCNA, C4B, TBX2, ZNF395, POLD1, MGME1, MICAL2, SORBS1,
EIF3L, ROM1, AEBP1, SNED1, PRIMPOL, SLC22A4, GOT1, TLE1, PTPRO, TSEN15, PTMA, PPT1, ESRRA, ARGLU1, SLC25A25, RASA4B, DAAM2, NDUFA6, RASL11A, ALPL, KDR, AQP1, EEF1A1P5, ADSS1, HOMER2,
PSIP1, AGO1, MMP24, PDHA1, SIRT2, POLD3, MCM4, NMNAT3, NNT, NEDD9, TULP3, GOLT1A, SKA2, IGF1, NOP53, TMEM64, RPL5, FXN, OPN3, SLC25A10, EDN3, CENPF, GUSB, FABP5, ENPP5,
LDLRAD4, LBR, AURKB, ELF2, PAN2, LIX1, RPL7, ATP5PF, KMT5B, PLD6, KLHL29, KIF20A, PTGFRN, TGFBRAP1, NPC2, PLXDC2, TENT5C, THOC2, BIRC5, TDRP, WNT4, FMC1-LUC7L2, APOD, SCD, PLEKHG1,
TROAP, EIF2B5, DLGAP5, SEPTIN4, BUB1B, NASP, MAGI3, EMILIN1, SIAH1, TSKU, RUNX1T1, SFPQ, CCDC28B, POFUT4, THAP12, AXIN2, WDR54, PTTG2, DIP2B, CXCL14, TEAD4, HMGN3, PDGFB, EHHADH, FBLN7,
DUT, SLC46A1, ACSS3, KIF23, TRIM59, CRLS1, OSTC, ASB13, RFC4, HPCAL4, ANKRD9, PHC1, KLHDC8A, ERG, SLC12A2, NDUFA5, TMEM60, FHIT, GGH, UNC13B, PHB2, DNAJB5, RNF150, EFTUD2, KHDRBS3,
ZNF672, ACYP1, GAS2L3, SSRP1, MED12L, MPP1, CKB, XPA, STMN1, TEF, TSPAN9, GPRC5B, DCLK2, DHFR2, ENDOV, MAN1A1, ANO6, NHSL1, TOP1MT, TRPS1, PBXIP1, SFXN4, SLC46A3, FUS, CLSTN2,
ABLIM1, HAGHL, ANLN, KIF2C, PBK, TIMM9, CDKN1C, ANGPTL7, ADRB2, ITM2C, ARID2, CENPU, OSBP2, ZNF48, DENND6A, STXBP2, HDAC9, CHRNA5, MREG, CDYL2, AFAP1L2, CDCA7L, PLCE1, GGA2, DLD,
RTKN, KANK2, ECSIT, DECR1, CLDN10, NDUFAF4, PER1, MCM5, CRY1, VLDLR, PAQR8, HLTF, CLPX, CLK2, ETNK2, AASS, CPT1A, GARRE1, ORC6, CADM1, TXNDC16, ADCY2, PHF7, ZNF362, EPM2A,
THBS4, BDH1, RPP40, DARS2, SPDL1, TK1, SLC18B1, TACC3, BEX2, TAC3, ORAI3, FAM169A, MARCKSL1, SLC25A40, OGDHL, PTGR2, ZNF292, GTF2IRD2, SMIM19, EHD4, MECR, SHPK, METTL3, SCNN1A, SLC27A5,
DNM1, SCAF11, FGFR2, TIA1, ISOC1, NSMCE4A, RFLNB, APLN, DENND2B, TCN2, SLC16A12, MYO7A, SHF, TMC6, PANK3, PGAP3, TAFA5, SOWAHA, STXBP5, H2AZ2, ASF1B, SMAD3, BEX1, AUTS2, NAA40,
PRICKLE1, NPBWR1, TPT1, LIG1, GCAT, PHF19, COL6A1, ZNF521, HTRA1, TMEM178A, LYNX1, CYTH3, ARRB2, GPX3, PCLAF, SORT1, HNRNPA1L3, NUAK2, CDK1, SERPINA5, MCM2, SLC25A1, HSP90B2P, LARS2, THOC6,
TRAM2, BCAM, H3-5, RPL36A, FGFR4, CDCA3, RIN2, SLC23A2, CHST1, ZNF354A, NDUFA10, SHMT1, RGS9, CCDC57, DHCR7, ARHGDIB, PRKCZ, GAB1, SERINC5, POLE, REPS2, CHSY3, PLCG2, PRPSAP1, MLLT10,
NAXE, RAP1GAP, SENP1, RFC5, ST6GALNAC4, EEF1G, BMP3, EPHX2, ATXN1L, MAN1C1, RPS3A, UCP2, FAP, NUCKS1, PPP1R3E, UNC13C, DNAH8, PATZ1, HMGB3, MLLT6, IDH3A, DYNLT2B, PCDHGC3, RBP1, DMKN,
TSTD2, MRAP2, POU6F2, DENND1B, COX5B, SNX4, GSDMD, COL6A3, CAPN6, ZNF780A, DAB2IP, CCNB2, SLC4A11, SGPL1, TFDP3, STEAP4, SERPINB9, UGCG, FBXO4, CYP1A2, EDNRB, CD74, TMEM160, ZFHX3, CGN,
RIF1, UNC93B1, CA14, MCM6, MACROH2A1, STRBP, MIA, CS, F11R, MVK, C4B_2, EFNA1, MAML1, DNALI1, UBR2, POGZ, PTRHD1, RGL1, IL11RA, TIMM21, JADE1, TMEM201, CCDC8, WLS, EFNA5,
UQCRB, UBE2C, SREBF1, CTNNBIP1, RAB11FIP2, NPHP4, IFI30, C1QL1, LMNB2, TSN, DNMT3A, ENO3, NEIL1, DIPK2A, NDUFB5, SLC12A4, NRXN3, TMCC3, PPIC, CYC1, PDZRN4, DHFR, UBE2T, SYTL4, PELI1,
DCAKD, MYLIP, USP12, LSR, MRPS25, MEGF10, TNNC1, PCDH7, KATNAL2, KCTD12, TENM3, TECR, MRPL21, COQ9, HOOK3, KPNA2, COL26A1, NEBL, CCNB1IP1, ERI2, LZTS1, TCF7L1, FABP5P3, COX7B, CYP39A1,
ADGRA3, INIP, MIS18BP1, HMGN2, CDON, ANP32B, CHST14, B3GNT7, DYNC2I2, CRB2, TMOD1, GALNT6, FEN1, TSPAN6, IDH2, RAB11FIP4, AMOTL2, CA3, SUZ12, SV2A, CARF, MAF, CEP57, GPC4, FRMD3,
MEGF8, PROSER2, SERPINB1, AKAP13, ACAD10, PLEKHG3, RBM38, SIAE, DRC8, ADGRA2, TRIM62, MMAB, TTC19, ATAD2, SAA2, SLC6A6, TMEM168, SMC4, ABCA7, CRLF1, PHTF2, IMMP1L, APOE, EXOSC10, H1-10,
RBM17, GGCT, CEND1, SUCO, TCHP, LYSET, MCRIP2, TMEM204, ATP1B2, PARD6A, ALDH7A1, TMEM223, TMEM192, NAPRT, TMEM205, SORBS2, SEMA6D, CHI3L1, NTN1, COL8A1, MRPL12, PRDM2, CKS1B, PRPF40B, LMCD1,
KIFC1, IFT122, ZNF600, STMP1, DBP, ATP5F1A, NR3C2, VARS2, BHLHE40, HADH, FMC1, CMSS1, GCHFR, SNX30, SLC8B1, GSTZ1, CHRNB1, TMEM220, WNT8B, CACFD1, ARPIN, STK32B, ZNF385A, SORL1, SNX27,
XXYLT1, COX5A, TRAF5, RPS23, GLCE, FANCI, CACNB4, ATP5F1B, CCDC141, HYAL1, CDK14, CLUH, COX4I1, RPL3, COL4A5, RPS8, IGF2, PWWP2A, OLFML2A, TAF1D, HMGB2, HIF1A, ATP5MC1, SLC43A3, PPP1R3G,
NDUFV1, MAN2A2, BGN, PPP2R3B, TMEM88, RRM2, ATP5PO, SBF2, SOBP, MAP2, MLLT3, GOLGA7, HAUS4, PIGS, ACER3, TYMS, FAHD2A, SMC5, MT1X, FGF9, TCAIM, BUB1, ATP5MC3, MCM3, ITGB5,
ZNF740, NDUFS3, PRPF38A, CHCHD10, PRMT6, MTERF2, FOXO1, DGLUCY, IFITM2, LIPE
